# adult epidermis

Organism: Drosophila melanogaster
Source: FlyBase phenotype annotations (phenotypic class, or the anatomical structure affected)

Epidermis of the adult.

Genes whose perturbation gives this phenotype (7):
- y (yellow): y<2> PMID:11973303
- Hr38 (Hormone receptor-like in 38): Hr38<43> PMID:9649534; Hr38<02306> PMID:9649534; Hr38<57> PMID:9649534
- Eip74EF (Ecdysone-induced protein 74EF): Eip74EF<neo24> PMID:8582609
- nec (necrotic): nec<unspecified> PMID:10489372
- Ipk2 (Inositol phosphate kinase 2): Ipk2<20B> (P-stage, germline clone, maternal effect) PMID:26647185
- br (broad): br<5> PMID:8582609; br<rbp-5> PMID:8582609
- MED31 (Mediator complex subunit 31): MED31<1> (maternal effect) PMID:18083158

Further genes annotated to more specific terms (1):
- CG32121 (uncharacterized protein)

Identifier: FBbt:00005401
Parent terms: is a epidermis; is a ventral ectoderm derivative; part of adult integumentary system
Child terms with annotated genes: adult epidermal cell (1)
